Organism: Homo sapiens
Source: miEAA, miRTarBase mature

microRNAs (27):
hsa-miR-6511a-5p hsa-miR-595 hsa-miR-30c-5p hsa-miR-4639-5p hsa-miR-6885-3p hsa-miR-106b-5p hsa-miR-548c-3p hsa-miR-520f-5p hsa-miR-125b-5p hsa-miR-30b-5p hsa-miR-130a-5p hsa-miR-23b-3p hsa-miR-92b-3p hsa-miR-548an hsa-miR-6796-3p hsa-miR-32-5p hsa-miR-155-5p hsa-miR-92a-3p hsa-miR-30d-5p hsa-miR-30e-5p hsa-miR-23c hsa-miR-1910-3p hsa-miR-548e-5p hsa-miR-30a-5p hsa-miR-3714
hsa-miR-23a-3p hsa-miR-3658

microRNA set: FAM91A1
